Transcription factor: GPT2 (bifunctional glycerol-3-phosphate/glycerone-phosphate O-acyltransferase GPT2)
Organism: Saccharomyces cerevisiae
Source: TFLink, small- and large-scale evidence

Targets (2150):
MFA1 VMA7 AVT1 RSN1 RFS1 ATG20 CDC48 IES2 SRT1 RRP8 VMA21 RPL17B SHE2 ULP1 PYC1 MET10 VPS45 GLO2 GPM2 IMD4 HBS1 PEX32 TOM7 ATP16 DTD1
NSE3 FAR7 SWP82 TOD6 DFG10 NIC96 YPC1 SPC110 DUS1 ATS1 MLS1 SNF5 GID8 UBX5 KRR1 SST2 GDE1 NOC4 OPT2 DGR2 RPS16B RPS23A RTG1 DAL1 COG5
TDH1 PHB1 RIX7 SKN1 ATP11 GDB1 SKM1 NUP116 DIB1 RPS24B BUB3 PUS5 ATG15 RPL36A AGX1 CMP2 FZF1 HMRA1 GAL3 VPS3 RPT1 RRP15 MIS1 CFD1 LEA1
CTP1 REH1 RUD3 MCM4 SSU1 RAS1 KAR2 DOA4 RPL12A RMA1 ERG27 CAP2 EFG1 IDP3 RPL43A ANB1 AAD16 HRD3 SPS100 TKL2 ETP1 ORC6 MMP1 STM1 MTR10
RGC1 SGF11 LSP1 ATG1 NCB2 SSP1 ALD2 RPS16A RLP7 PHB2 DHH1 NUP133 STE24 UIP4 PTA1 URB2 ERG6 NAT5 MYO1 GNP1 CCT8 RPP0 ADE16 UTP25 RAD30
RRP36 PSK2 RRB1 BBC1 DAT1 CBT1 AAC3 PNO1 OYE2 SHU2 IRA1 GIS2 RPL9A HSP42 SCP1 PUT2 RRG1 PGK1 CHA4 RPL5 WSC4 NUP120 DUR1 BSC6 SYM1
MIC26 DPH5 PEX2 KAP123 UBP8 PRY3 GUA1 HIS7 MDH3 NAR1 ASI2 STO1 JIP4 RLP24 NOP1 GRE1 RSM18 SAM1 NYV1 ATP25 FIT3 MOD5 RPL13A RRP12 CLN2
ATP7 TEF1 HXK2 NPL3 CHS2 YRB1 RPL20A ELP6 RKR1 RRI1 LAC1 NPY1 ASP3-2 SYO1 HIS4 MRH1 PEX10 RCF1 RPS26B NMA111 RRP45 DNF3 AIR1 LST8 ERG8
NUR1 APT2 KSP1 MFA2 PYK2 RTT10 RPS4B SAP185 ATP17 NQM1 PRP43 PBI2 RPS25B GRX2 SGS1 VNX1 TRR1 PIN2 NAS6 RPB10 NOP14 MED1 STE14 RAD4 BUD9
PEX25 DIM1 EAF3 UTH1 JIP5 RRP6 PRB1 UGA2 PXR1 CCM1 RPA43 ARG3 SUI1 HMS2 BUG1 SFI1 CAD1 PSP1 DHR2 GCN3 QCR8 TRM5 CTT1 YEF3 MPC3
TRS120 NRG2 RPS29A UBP15 PMP1 AIM3 PMT3 IMP4 VID28 VPS17 SUI3 ALD3 MRPL23 MET32 RPL6A ARO80 OM45 HEM13 SEC8 MSA1 MRP20 ACH1 RIM21 NOC2 SNU13
MET22 LHS1 PIG2 CDH1 UTP18 GLN1 MAM3 CHL4 KDX1 ECM21 RPS19A ARG8 IES4 REC104 TIS11 MSD1 ACO2 FRE8 GUD1 TPS1 SOM1 TRM13 ETT1 RIB3 AVT7
POP6 AGA2 YCK2 DCS1 SPC1 MIG3 NBP1 SUA5 CUE3 SRP21 CRF1 FMO1 DFM1 EEB1 HAS1 BCP1 MTC2 HSP30 LOS1 NUC1 NPR1 GFD1 RPL16A CHS1 FRE6
PXA2 LCP5 UBP11 ARG81 SIP4 HIP1 PAH1 COX20 OPT1 ZRC1 KEG1 CAR1 RPS27A GRE2 LSM4 ZDS1 ELP4 CAN1 SHY1 MHT1 THI73 NOG1 RPS21B OXP1 SDH3
SEN15 TRM12 RRN6 MBA1 CIC1 VPS63 MTH1 RIO1 SPB4 ISN1 TES1 RTT102 RTC2 SOD2 CSE1 ADH7 LAP3 REV1 ABM1 ATR1 RPL8B OSW2 CSR1 PIN3 RPC19
TPK1 HUA2 BFR2 HXK1 NCP1 RPL15A SFT2 RPL4B SSH1 KTI12 ADE4 RPS4A RPS7B TCA17 SPC98 RAX2 ENO2 TOF1 MHP1 MAK5 COA1 GCY1 LSC2 AFT1 STP22
ERV1 SPS2 NOP8 YEH1 APC9 LPX1 TRS23 UTP10 TSA1 IZH2 RAM1 MDL2 RRP5 INP54 RPL7A ERG9 BCD1 POP8 FES1 CGR1 YAP3 SPS19 ATP15 GDI1 TIF1
STE50 RPA135 MOH1 JLP1 CBF5 RPL11A TY1B-DR3 DAL5 FTR1 CUL3 ESF1 SEC31 AHA1 ADE1 VTS1 PFK27 PEX15 RTC3 PGA3 ECM25 RPL21A ATG16 SNF8 MPP10 TFC8
MSO1 HBN1 FRQ1 GSY2 MRPL37 VRP1 KGD2 TDP1 YGP1 ECM14 SSE2 LAM4 HAP2 RAI1 TPD3 AIM18 MET16 RPC40 PEX21 CDC33 XBP1 ERV14 MPM1 SNA2 MSC3
MRPS12 ERO1 PMC1 DAS2 SHR3 DSK2 TIF6 TRM11 CNA1 NOP19 ZRT1 HGH1 MGR1 DSF2 GMC2 BDH2 EMC5 PMP2 TIF3 MCM1 RSA1 MRPL28 GIP2 AIM4 LAM6
GPN3 KRI1 CAB4 APS1 APC5 ATG39 LIF1 SNO1 PPH3 PAT1 ARG82 BUD21 GGA1 OCA2 JEN1 SCS7 CPR4 NUP82 PRC1 SCD5 RTF1 SSK1 PAI3 HEM15 ATG22
NOP12 RIM15 APA2 ELO2 BDF2 FCF2 PET54 STE6 NVJ1 RSM10 MET1 ATG8 OAC1 RRP1 COQ11 PRY2 ATG9 NNF1 XKS1 RTT107 SMY2 MRS6 SMF1 LIP1 EPL1
COX16 TVP18 PKP2 RPO31 RPL21B UPF3 VPS25 FUN12 CSI1 VPS9 EMC2 DAL80 DUG3 BIT2 SYS1 PRP45 LYS21 TRP5 LDS2 ATP10 RPS1B SIP5 DBP7 ARP8 RPL39
MDH2 RPL20B DIP5 ALG12 DGA1 MF(ALPHA)1 TEN1 ALR2 IZH3 DOS2 SYF1 AST2 NUP188 VTA1 RPS22A INO1 ATP1 NOP10 POL4 AMS1 TIP1 PSD1 EMG1 SPO12 KIN1
TSL1 PAM18 ALF1 ATG38 TOP2 VPS4 LAM5 ANS1 TLG2 IML2 OPI3 TUL1 THG1 ABF2 HLR1 PRP18 CMS1 CAC2 SKI3 PUS1 BRX1 ATG13 SUC2 HXT2 MYO3
UTP14 DUN1 ATM1 SOF1 GAL11 CDC39 TIF35 CLN3 TMA46 EDC3 TRM1 NUP170 CHO1 PDR10 SEO1 GLC7 BOP3 MCM22 RPS21A RPL6B PER33 YAK1 YDJ1 FUN30 RPL26B
PEX12 NPR2 MDG1 SDT1 SIT1 PRE8 ETR1 PEX14 TSR1 CLP1 TPM2 PUS7 SEG2 BNA3 MID2 LRO1 QDR3 MDM38 WHI2 MMS22 NRP1 LIA1 FMP46 LIN1 PDE2
RAD10 CMK2 SBA1 GAD1 FMP42 SIR1 CCP1 OTU1 UTP22 NTA1 PTM1 ECM16 TFS1 HAT2 GIS1 PRP21 NCA3 RPN14 PHD1 GET2 RPL40B ERD2 MEP3 CSR2 DAK1
DUS3 MRPL25 LYS20 ARP1 THR1 ATG27 STF2 IPI1 CWH43 AMA1 SER1 RDS1 HOG1 TRL1 DCS2 LEU4 GPP1 GLK1 ADE17 DSE1 CSH1 TFG2 RBD2 GPI17 ENP2
EPT1 OCH1 ERG28 NPT1 MDM20 SLP1 MDM31 UTP30 ROK1 CDC60 YMR1 GIT1 SAC1 CSC1 SWA2 ACB1 YSA1 ARP3 PET112 EFM4 SWM1 SDP1 NCL1 PSH1 RET1
GCD14 SPT16 RPS6B GAL1 VPS24 SRP72 SBP1 SSA4 OST2 TAF7 UTP4 FPR4 AIM44 MNN5 SDA1 GOR1 SHM2 BOL3 HXT5 INA17 THI7 UTP8 SEN1 NEM1 MUD1
RRT1 RXT3 FMP45 TSR2 RAD51 QCR9 RPS0B MET17 RTN2 BIO2 CKB1 FUS1 ATG33 MEU1 URA8 NSR1 VPS8 SPB1 RVS161 GLC3 CPA2 MSS51 IMP3 ATP5 HOT13
STE18 RTR1 CUP1-2 RPL7B PET9 KRS1 URC2 SEC53 PCI8 DDR48 GPI15 NOP16 GTO1 ADE12 PWP1 MAE1 GLT1 MPC54 TCB1 SPT14 TMN2 TMA64 COQ6 AGP1 RLI1
STR3 AFG1 VPS73 AVL9 HCH1 EFM3 NCE101 ADI1 LEE1 CBP4 TPK2 NOC3 BRR6 UBP7 FKS1 IST3 PET123 RRP14 RFA3 AKL1 CKI1 EAF6 PST2 HST2 IRR1
ERV2 TVP15 RHO2 NEO1 HIM1 SSY1 ADH5 PMP3 ATG32 YPT35 ARR2 BAR1 DNA2 MAK16 COX9 RRI2 MSN1 PWP2 VPS33 HNT3 EDC2 RPL22A HTL1 PAN2 UTP5
YKT6 NOP15 GNA1 CCH1 ARA2 LAA1 SFC1 MTD1 DPB2 ZTA1 MRE11 MUM2 TIF4631 UBX3 MCD4 YAT2 FRT2 SNF1 HIS1 SRS2 CBP6 ALB1 DAL3 RPS9B RPL24A
AVO2 RPS14B NOG2 GLO4 SRP68 GIM5 MRP2 MEP2 LSG1 ATX2 LYS9 RPL42B ATP18 NOP9 SCW10 YME2 RPP1A PHM8 NAM2 URA2 SSN2 BER1 UGP1 MRX7 SPN1
DYN3 SUI2 RTP1 RPL12B RIM101 KAR1 INP53 NOB1 NTH1 YPS1 GYP5 YSW1 SPC2 TIM11 ATP20 VMA4 SUR1 NKP2 WSC2 PCL5 DPB3 GRX4 ALK2 GSY1 SLM2
SRY1 SEM1 SRB6 ATX1 MSA2 ARP9 ECM4 ENV11 AYR1 AGP2 FMP23 POL5 PPE1 BDS1 UBP1 KGD1 KIN4 RGD2 AAT2 ICL2 ERB1 MAK3 NTF2 FIN1 HFM1
YMC2 NEW1 IQG1 CRN1 FMP40 GIM4 YCT1 INM1 BMT6 TEL1 PTC6 SNX4 EMP70 DPH6 PKC1 RPS3 CWP2 SSF1 NFI1 ENP1 ECM38 AIM41 DCN1 LHP1 ASP1
ROM1 RNT1 PRY1 SHE10 FMP10 RPL11B SEC7 AUR1 BAT2 RPL32 CTR86 BUD20 HUT1 CWC23 ESA1 RPB5 TPA1 ZRG8 ECM13 CPA1 ATP19 ARL3 ADY4 RPS19B CTI6
UGA4 MTW1 RCE1 SEN34 CBK1 MTR4 ROG3 MTC4 RAD26 NOP2 CHO2 SGA1 STV1 DUR3 HXT4 GRS2 BSC5 PIR3 TED1 RBG1 OLA1 IPL1 SUM1 BET5 BUD16
MTF1 HST1 ARC18 NIP7 RPS11B WRS1 BMH1 NGR1 RPA49 GRE3 BCY1 YVH1 NST1 INO2 NMA2 LTP1 ISM1 ARX1 UFD1 COG8 MIG2 ANR2 CLB1 MNN2 KAR3
BUD22 MKC7 FYV7 PTR2 URK1 AAC1 AIM21 MAL13 FCY2 COQ5 DAP1 RSC58 ECI1 UTP6 SPC19 BMH2 URA5 SMC2 DEP1 TEM1 RIX1 CPR7 PET117 COG7 STB2
GSP2 TIM8 FOL1 ATP23 SRP54 THI80 OCA4 GEA2 CIS3 LCL2 MES1 TRM3 PDS5 TGL4 NHP2 MMF1 PEF1 ARO10 TFB3 NUP145 CSM3 GTR1 PIB1 ECM10 BMS1
GND1 ARG7 PUS9 GPA1 ERS1 VPS41 MNE1 URA1 SXM1 PHO23 SPC42 CNS1 RRP9 GND2 TOA1 GAL4 CAJ1 PEX5 CPR8 TRM112 SEC14 CBF2 LSM12 MRX9 DFG5
SSP2 YSC84 NOP58 END3 FBA1 RFT1 PHM7 HMRA2 PEX3 RPO26 ZUO1 GCS1 OST4 GFD2 PET130 ALD4 SGM1 MRD1 TPS2 HPF1 HAT1 AIM24 ARO7 GSC2 PKH3
FLO9 TVP23 PRP3 YKU70 NOP56 YIH1 SHE4 ESP1 RPC82 BUL1 PRP40 DCP1 YGK3 STP4 OTU2 HSP78 ADH2 SMD3 TKL1 RNH202 UTR2 FLO8 MSH3 TRX2 MBR1
VHR1 ROT2 RET3 ARC19 MET13 TRZ1 SAM2 NOP4 PET494 PMI40 GPT2 STL1 YPR1 CGI121 KAP120 PUT3 IKS1 HRB1 REI1 SSQ1 RTR2 EFM2 SML1 SPI1 ATG19
ARG4 MXR1 SMT3 RAD50 MSC2 MMT2 ECM15 CTS2 TYE7 MET7 CIN5 RMT2 SWI1 RPL30 SMD2 HOM6 MSB2 RRP7 TOS8 MNN4 XPT1 SEA4 AIM45 YKE2 RPS17B
EXO70 GIP4 STI1 MCT1 VPS20 SYP1 COG1 SPC3 BNA2 PHO13 OSH6 YPT53 SPE4 NIP1 KEI1 CHS7 RPS20 GCN2 NDE2 SDS24 POM33 KTR7 LSM3 BAS1 IRC4
RIT1 RPN8 TDA9 RPC31 THR4 NMD3 RRN11 ECM3 ELC1 HUG1 RPL41B SYT1 PRS4 SGD1 ARO1 IMP1 DPS1 GET1 PIM1 CLU1 PKP1 RPS8B RPL37B TRX1 VAC7
SEC10 AIM39 TRP2 GSM1 HXT13 RSA3 PSA1 ILM1 TEF4 GAL83 SPC105 SEC17 MEI4 SAS10 DRS1 VID24 MPC2 SRB5 DIA3 ASG1 BPT1 TGS1 UTP9 VPS16 VPS38
URA7 ATG5 SAC3 GRS1 MIC60 TOS2 PMT4 SDH2 STB4 ESL1 RPL34A BIG1 VHT1 ERG26 VAM7 SSO2 FUR4 NAB6 TOM70 USV1 SOL3 BFR1 TRS130 NPC2 ENT2
RBK1 HFD1 LSM2 YIM1 DOG2 IZH1 RTT106 FAL1 TRK2 BUD8 PRM4 SRO7 MSH5 MCM2 MSR1 ARO9 RKM4 SAG1 OSH7 BIK1 SEC59 TPO5 IRC15 AIM10 MSC1
TRM44 RDS2 SSD1 SSS1 HSL1 LPP1 RAD2 SLA2 RPL27A HSC82 TIR3 NOP53 RPS28B RPF2 YEF1 PAB1 POP1 ATG29 SCP160 MSC6 PPZ2 HNM1 MTQ1 MIG1 RGT1
PBS2 ARG2 MDJ2 PGD1 MKT1 MET8 OSH2 DSE3 ARA1 LAP2 TYW3 PEX29 SOL4 IKI1 TMA22 FUN19 MRT4 NSE5 GMC1 FYV10 RPF1 POR1 HIS2 APQ12 FLO10
TSA2 FAF1 CBF1 KIN3 DBP6 DBP2 RGS2 SEC5 MTF2 SAD1 BRE5 GLC8 YTP1 TIM18 TMT1 RPC25 MFB1 MCH4 NOP6 PAC10 FMP16 TWF1 GAL2 IDS2 GRX1
COP1 SSF2 SGN1 CIT2 RPL40A ECM9 ARN1 RMD6 PIN4 RBG2 YCP4 DBP9 RDL2 CNM67 HSP60 ADR1 UTP13 CAF120 AGA1 NPL6 BUD27 HMG1 GAS2 ASN1 TIP41
ASP3-1 EMC6 GPH1 SYN8 NDI1 PSK1 HBT1 TIM54 SES1 NSA1 MSS18 GRX8 STU1 REX4 RRG9 ECM2 UBC5 RHO1 RAD53 RPL35B NOP7 VPS52 OXR1 UTP21 PIB2
ECM29 DBP3 LSB3 MCP1 MRX6 AGE1 ROY1 YHI9 KIN82 MZM1 HEF3 EMP24 TCO89 MOT2 MET6 RPT3 KKQ8 AHC1 TMA17 HOR7 FCY22 EFR3 MPT5 SSA2 GCD2
SYG1 RAD17 CDC10 PPG1 YPT10 MMT1 TOS1 TRM732 PGS1 TIP20 BUD23 RCN2 ADE6 ARC1 LCL1 ARF1 UTP7 PET100 CPS1 AAD14 CSN9 MLC2 PET111 TMA23 MSN4
HMT1 HSP31 NAN1 HOM3 APE1 ICY1 DIP2 GIN4 RPS22B RFX1 SDH5 ATG36 SEF1 EMC4 PRP42 URB1 FAB1 LAT1 YCH1 BAP2 XYL2 NIT1 GAR1 GGC1 NGL3
COX15 POP3 TRM2 ELG1 RER1 MDS3 CYB2 EMP46 ATG40 SIM1 ESC1 SIS1 MDM1 GAL80 CRG1 CDC3 EXO5 ILS1 DAL4 GSH1 KEL3 PES4 VHS3 ATG41 SKI2
REC107 ACL4 TRM8 CPR2 YSH1 CUP1-1 ESBP6 COQ4 NHP6A IML1 PMT2 DML1 GLO1 SIP2 GAT1 RIB4 ACS2 MIF2 SPE3 HSP104 SLH1 DIA2 SUL1 UBP10 OCA6
MRPL24 OPI10 GRC3 LAS1 HAL1 FET3 CAF40 ELO3 FRS1 ENA1 STF1 EPS1 CCW12 DOT5 PRE6 GPD1 GDH3 GDH2 RRS1 ATC1 SHH4 COX7 COX5A CCL1 YPK2
DDR2 CKA1 BNA6 SEC63 JJJ3 DCG1 RPA14 YET1 GCD1 SDH8 MET5 RPS18B SNX3 SLZ1 TRM82 DBP10 ERG20 SUP45 SEC22 AIM19 UBA2 ICS2 PTP1 SED1 SKT5
NOP13 RAD59 RPB8 HOT1 SMX2 UBX2 MAK21 HAP4 GIR2 DMA2 LIP2 ARL1 ZEO1 ATH1 LSM7 YPI1 RTS3 RPG1 LYS5 VBA1 GDS1 FMP33 VMA2 RFC5 GPI19
PRX1 FUM1 GDH1 IVY1 RPL18B VID30 MDH1 VPS54 STB6 NSA2 RPS10B MEP1 RPP2A PRE10 SCD6 WSS1 RPL31B SQT1 TIF5 SAM3 RRT5 PMS1 RRP3 YIP3 RCK2
PAA1 CDC5 STN1 HRP1 ERG2 OPY1 CKB2 PTK2 UBC12 ROD1 NCE102 AGP3 YTM1 NIF3 UBX7 PRP39 TBS1 APC4 SAM4 SEG1 GLG1 ATO3 SCW4 ASI3 RPC53
DUG2 TIM12 SKP1 STE2 RKI1 PDR15 PRD1 CUE4 SCC2 CYC7 RAD61 IES1 GAS3 RNY1 PRM2 PEX30 HEM12 DTR1 FUN14 AAH1 CBS2 DOM34 GYP6 YHB1 COQ9
RFC2 MET12 MLH2 PDR8 RCF2 DBP8 FLC2 RIM1 FKH2 VPS51 PUT1 MST1 PHO90 BUD6 RAD52 YPQ2 GPI16 SEC21 LRS4 PFK26 CIN2 TEC1 PXA1 PAL1 NTG2
CCE1 MSC7 SLA1 ELO1 UGA1 DIG1 YPT31 TMA7 CTF8 PDX1 YCS4 TAF12 UBC8 RPL33B CWC27 DBP1 RPL23B SMC5 RPL17A TRR2 OSM1 KHA1 RPA190 PAN5 YPT6
PRM10 YIP1 VPS62 RRT14 RPL8A SLF1 NRT1 NUG1 GPI12 ALD5 ORC4 RSF1 MIC27 RPS13 SER3 RPS1A CRH1 HXT14 TRM7 MRPL40 SNF4 ICT1 ASG7 BNA5 ZRT2
DAL2 BTN2 SRP40 RCM1 LPD1 STP2 EST1 YRO2 FUS3 ATG10 PRP4 VBA4 MRP10 PIL1 MSS11 PUG1 IRC24 ECL1 EST2 CEM1 PUF6 NTH2 PTK1 EMI2 YFT2
CMD1 WTM1 VPH2 OYE3 RPA34 MRX12 CYT1 IXR1 PEX4 CUE5 MAP2 SEC11 GPP2 RSM28 IMD2 FLO1 KIC1 ZIP1 ULI1 SPO1 FUB1 ELP3 GCD7 ERG11 APL5
SPL2 ARG1 HER1 RPS6A MLP2 NUT1 YAT1 PPM2 SPC72 MCH5 ESF2 AIM6 FKS3 GZF3 RAV1 THI2 UFE1 OPY2 RSA4 ACP1 RAS2 ZIP2 DSE2 UBX6 QRI1
JJJ1 POS5 DPH1 OM14 MGR3 DLD3 ADE3 MET18 EBP2 RPS23B API2 CAB2 RUP1 MUP3 STE11 RPS7A RRP17 GID7 WSC3 CYS3 AZF1 SWI5 TOM71 AIP1 RPB2
GLN4 PNC1 PRP38 PEX1 COX17 FUI1 KRE33 ECM1 TAF13 GPG1 FIP1 RCR2 TCM62 MET14 TOM40 APC11 NPA3 PEX7 DNM1 UTP15 SHH3 STB3 HES1 SPS18 VHS1
RPL31A RPL27B CPR5 ZPR1 GEP5 IPI3 USB1 SAM50 SUL2 PIC2 ERP5 ASK1 LOC1 GPI18 PHM6 TMA16 PRT1 UTP11 GPA2 RCL1 HUL5 GCD6 NPL4 BRR2 GPI13
PSR2 DLD2 SPO23 ALG8 ADY2 HCA4 MDJ1 WBP1 IAH1 SDO1 CMK1 APC1 SRP14 RET2 FUS2 SEC4 FPK1 PDI1 DNL4 CPT1 HEM14 GCD10 NUP192 SRO9 LTV1
MPP6 MAL33 LEU9 DCC1 ECM18 PUT4 RTS1 RNR4 IRC5 SPP381 IES6 APD1 GPI11 SLX9 AIM17 LRP1 HEM1 TSR3 FAR8 ALG1 NCS2 SLX5 SWS2 PEX11 SIP18
NRK1 FAR1 RIO2 MHF1 IFH1 SSB2 SER33 SSB1 CRM1 TSC13 JNM1 RPS27B TAP42 GUS1 ARH1 ATG2 CYS4 MAK32 SLY41 PMA2 CRC1 EDE1 HSH49 VOA1 TIM23
TGL1 VPH1 POT1 SEN54 DXO1 QCR2 MUP1 ABZ1 UTP23 HXT17 RRT8 GPN2 MAG2 BMT5 TFB4 MMM1 PKH1 FOX2 BZZ1 ATG31 COX13 CAR2 ALY2 PFY1 ASR1
PPT1 SOV1 DDP1 PGM2 TPS3 ELP2 LUC7 HXT8 RPL1B RPL16B YNK1 ILV5 URE2 ECM5 SPT15 PDH1 SDH6 CTR2 CTF13 SAF1 CDC31 SPP41 RFU1 SFG1 YIP5
MRPL39 MET3 PET8 RPL19A COG2 TIF4632 MPC1 PBN1 FIG2 LEU3 NMD4 SUE1 CPR1 PCS60 MAS2 HAP1 OST5 LRG1 KGD4 TFC7 PRR2 GAP1 UTP20 YPK9 RSM24
